Organism: Danio rerio
Source: Gene Ontology annotations
Aspect: molecular function
Evidence codes: IDA direct assay

Genes annotated directly (2):
- hamp (hepcidin antimicrobial peptide): enables, IDA PMID:24787654
- itln1 (intelectin 1): enables, IDA PMID:30195915

GO term: peptidoglycan binding
Interacting selectively and non-covalently, in a non-covalent manner, with peptidoglycan, any of a class of glycoconjugates found in bacterial cell walls.
Identifier: GO:0042834
Parent terms: is a glycosaminoglycan binding
